protein phosphatase regulator activity (GO:0019888)
Caenorhabditis elegans, WormEnrichr library GO Molecular Function 2018

Set type: genes annotated to a Gene Ontology molecular function

Genes (14):
- C06A8.6 (U2A'/phosphoprotein 32 family A C-terminal domain-containing protein)
- ppfr-4 (Serine/threonine-protein phosphatase 4 regulatory subunit ppfr-4)
- ppfr-2 (Protein Phosphatase Four Regulatory subunit)
- sds-22 (Protein phosphatase 1 regulatory subunit SDS22 homolog)
- szy-2 (Protein phosphatase inhibitor 2)
- ensa-1 (mRNA stability protein)
- ppfr-1 (Serine/threonine-protein phosphatase 4 regulatory subunit 1)
- F43B10.1 (EF-hand domain-containing protein)
- pptr-1 (Serine/threonine-protein phosphatase 2A regulatory subunit pptr-1)
- nish-1 (PX domain-containing protein)
- paa-1 (putative serine/threonine-protein phosphatase PP2A regulatory subunit)
- smg-5 (PIN domain-containing protein)
- rcan-1 (Calcipressin-like protein)
- pptr-2 (Serine/threonine protein phosphatase 2A regulatory subunit)
